# Pan fibroblast, Adipose tissue

Organism: Homo sapiens
Source: CellMarker 2.0
Tissue: Adipose tissue
Condition: normal

Marker genes (3):
- collagen1a2: experiment (PMID 31053654)
- collagen3a1: experiment (PMID 31053654)
- vimentin: experiment (PMID 31053654)

Papers: Distinct immunocyte-promoting and adipocyte-generating stromal components coordinate adipose tissue immune and metabolic tenors. Science immunology 2019 (PMID 31053654)
